Disease: osteogenesis imperfecta type 20
Species: Homo sapiens
Database: Alliance of Genome Resources disease annotations
Description: An osteogenesis imperfecta characterized by osteopenia, skeletal deformity, and both healed and new fractures on radiography that has material basis in homozygous or compound heterozygous mutation in MESD on chromosome 15q25.1.
Identifier: DOID:0111849
Synonyms: MESD-RELATED CONDITION; OI20; osteogenesis imperfecta type XX
Parent terms: is a autosomal recessive disease; is a osteogenesis imperfecta
Evidence codes: IAGP association of genotype and phenotype

Associated genes (1):
- MESD (mesoderm development LRP chaperone): implicated, IAGP
